Gene list: YIP3
Organism: Saccharomyces cerevisiae
Source: YeastEnrichr library PPI Hubs BioGRID 2018
Set type: interaction partners of the named gene

Genes (64):
- ATF2 (alcohol O-acetyltransferase)
- ATG11 (autophagy protein ATG11)
- ATG14 (Atg14p)
- ATG2 (Atg2p)
- ATG23 (Atg23p)
- ATG27 (Atg27p)
- ATG31 (Atg31p)
- ATG8 (ubiquitin-like protein ATG8)
- ATG9 (autophagy protein ATG9)
- ATP11 (Atp11p)
- BFR1 (Bfr1p)
- BUD14 (protein phosphatase regulator BUD14)
- CDC9 (DNA ligase (ATP) CDC9)
- CSG2 (mannosylinositol phosphorylceramide synthase regulatory subunit)
- ELO1 (fatty acid elongase ELO1)
- ERD1 (Erd1p)
- ERP1 (Erp1p)
- GAS3 (putative 1,3-beta-glucanosyltransferase)
- GCD7 (translation initiation factor eIF2B subunit beta)
- GPI8 (GPI-anchor transamidase)
- HSP104 (chaperone ATPase HSP104)
- MUK1 (guanine nucleotide exchange factor MUK1)
- PEX14 (Pex14p)
- PEX5 (Pex5p)
- POM33 (nucleoporin POM33)
- PUF2 (Puf2p)
- PUF3 (mRNA-binding protein PUF3)
- RGP1 (Rgp1p)
- RMP1 (Rmp1p)
- RPN1 (proteasome regulatory particle base subunit RPN1)
- RPN10 (proteasome regulatory particle base subunit RPN10)
- RPN11 (proteasome regulatory particle lid subunit RPN11)
- RTN1 (Rtn1p)
- SEC13 (GTPase-activating protein SEC13)
- SEC23 (GTPase-activating protein SEC23)
- SEC24 (COPII subunit SEC24)
- SEC4 (Rab family GTPase SEC4)
- SED5 (t-SNARE syntaxin)
- SLF1 (Slf1p)
- SRO9 (Sro9p)
- SRP1 (karyopherin alpha)
- SSB2 (Hsp70 family ATPase SSB2)
- SYS1 (Sys1p)
- TAE1 (N-terminal protein methyltransferase)
- TEM1 (Ras family GTPase TEM1)
- TLG2 (t-SNARE syntaxin TLG2)
- TNA1 (Tna1p)
- VPS15 (ubiquitin-binding serine/threonine protein kinase VPS15)
- VPS21 (Rab family GTPase VPS21)
- VPS30 (beclin 1)
- VPS34 (phosphatidylinositol 3-kinase VPS34)
- YHR140W (uncharacterized protein)
- YIF1 (protein transporter YIF1)
- YIP3 (Yip3p)
- YND1 (apyrase)
- YPT1 (Rab family GTPase YPT1)
- YPT10 (Rab family GTPase YPT10)
- YPT11 (Rab family GTPase YPT11)
- YPT31 (Rab family GTPase YPT31)
- YPT32 (Rab family GTPase YPT32)
- YPT35 (Ypt35p)
- YPT52 (Rab family GTPase YPT52)
- YPT53 (Rab family GTPase YPT53)
- YPT6 (Rab family GTPase YPT6)
